# larval salivary gland morphogenesis (GO:0007436)

Organism: Drosophila melanogaster
Source: FlyEnrichr library GO Biological Process GeneRIF
Set type: genes linked to the term through PubMed papers that mention both

Genes (10):
- 192347
- brm (brahma)
- cry (cryptochrome)
- Dop1R2 (Dopamine 1-like receptor 2)
- Drice (Death related ICE-like caspase)
- Lgr1 (Leucine-rich repeat-containing G protein-coupled receptor 1)
- N (Notch)
- osa (osa)
- Sgs3 (Salivary gland secretion 3)
- SuUR (Suppressor of Under-Replication)
